# negative regulation of mRNA catabolic process (GO:1902373)

Organism: Homo sapiens
Source: miEAA, GO Annotations indirect mature

microRNAs (44):
- hsa-miR-101-3p
- hsa-miR-1199-5p
- hsa-miR-124-3p
- hsa-miR-129-5p
- hsa-miR-130b-3p
- hsa-miR-148b-3p
- hsa-miR-19a-5p
- hsa-miR-19b-1-5p
- hsa-miR-19b-2-5p
- hsa-miR-21-5p
- hsa-miR-221-3p
- hsa-miR-342-3p
- hsa-miR-371a-5p
- hsa-miR-371b-5p
- hsa-miR-372-5p
- hsa-miR-373-5p
- hsa-miR-374a-5p
- hsa-miR-377-3p
- hsa-miR-3921
- hsa-miR-3939
- hsa-miR-3973
- hsa-miR-4264
- hsa-miR-4303
- hsa-miR-4328
- hsa-miR-4468
- hsa-miR-4643
- hsa-miR-4650-5p
- hsa-miR-4653-5p
- hsa-miR-4690-5p
- hsa-miR-4749-3p
- hsa-miR-4797-3p
- hsa-miR-483-3p
- hsa-miR-520g-3p
- hsa-miR-520h
- hsa-miR-5589-3p
- hsa-miR-593-5p
- hsa-miR-605-3p
- hsa-miR-616-5p
- hsa-miR-6736-3p
- hsa-miR-6751-3p
- hsa-miR-6780a-3p
- hsa-miR-6892-3p
- hsa-miR-767-5p
- hsa-miR-8485
